Organism: Homo sapiens
Source: RegNetwork

Targets (2):
MMP9 MYL9

Regulator: MAL (mal, T cell differentiation protein (MAL blood group))
